rno-miR-488-5p
Rattus norvegicus, miRDB v6.0

Method: targets predicted by MirTarget, scored from 50 to 100; a score above 80 is most likely real

Predicted targets, score 80 to 90 (22):
- Virma (vir like m6A methyltransferase associated)
- Fbxo34 (F-box protein 34)
- C1galt1c1 (C1GALT1-specific chaperone 1)
- Dkk2 (dickkopf WNT signaling pathway inhibitor 2)
- Leprot (leptin receptor overlapping transcript)
- Kcna6 (potassium voltage-gated channel subfamily A member 6)
- Rbm39 (RNA binding motif protein 39)
- Hif1a (hypoxia inducible factor 1 subunit alpha)
- Cryzl2 (crystallin zeta like 2)
- Nxpe3 (neurexophilin and PC-esterase domain family, member 3)
- Riok3 (RIO kinase 3)
- Chmp7 (charged multivesicular body protein 7)
- Zkscan3 (zinc finger with KRAB and SCAN domains 3)
- Topors (TOP1 binding arginine/serine rich protein, E3 ubiquitin ligase)
- Rcan2 (regulator of calcineurin 2)
- Slc43a2 (solute carrier family 43 member 2)
- Ddx46 (DEAD-box helicase 46)
- Capn2 (calpain 2)
- C1h6orf120 (similar to human chromosome 6 open reading frame 120)
- Tmem263 (transmembrane protein 263)
- C17h7orf25 (similar to human chromosome 7 open reading frame 25)
- Sephs2 (selenophosphate synthetase 2)

Predicted targets, score 90 to 100 (11):
- Agpat1 (1-acylglycerol-3-phosphate O-acyltransferase 1)
- Scyl2 (SCY1 like pseudokinase 2)
- Ccdc91 (coiled-coil domain containing 91)
- Cdk13 (cyclin-dependent kinase 13)
- Golph3 (golgi phosphoprotein 3)
- Crem (cAMP responsive element modulator)
- Atp1a1 (ATPase Na+/K+ transporting subunit alpha 1)
- Etv5 (ETS variant transcription factor 5)
- Nts (neurotensin)
- Cyp2j4 (cytochrome P450, family 2, subfamily j, polypeptide 4)
- Colec10 (collectin subfamily member 10)
